meiotic DNA recombinase assembly
Dictyostelium discoideum, Gene Ontology annotations

During meiosis, the aggregation, arrangement and bonding together of strand exchange proteins (recombinases) to form higher order oligomers on single-stranded DNA.

Identifier: GO:0000707
Parent terms: is a DNA recombinase assembly; is a meiosis I cell cycle process
Aspect: biological process
Evidence codes: IBA biological aspect of ancestor

Genes annotated directly (1):
- DDB_G0284507 (hypothetical protein): involved in, IBA
